GO term: positive regulation of CD4-positive, alpha-beta T cell proliferation
Species: Sus scrofa
Database: Gene Ontology annotations
Description: Any process that activates or increases the frequency, rate or extent of CD4-positive, alpha-beta T cell proliferation.
Identifier: GO:2000563
Parent terms: is a positive regulation of alpha-beta T cell proliferation; is a positive regulation of CD4-positive, alpha-beta T cell activation; is a regulation of CD4-positive, alpha-beta T cell proliferation
Regulates: positively regulates CD4-positive, alpha-beta T cell proliferation
Aspect: biological process
Evidence codes: IEA electronic annotation

Genes annotated directly (2):
- CD81 (CD81 molecule): involved in, IEA
- XCL1 (chemokine (C motif) ligand 1): involved in, IEA
